Organism: Danio rerio
Source: Alliance of Genome Resources curated wild-type expression
Aspect: zebrafish anatomy

Genes expressed here (5):
- inaa (internexin neuronal intermediate filament protein, alpha a): (Adult, immunohistochemistry) PMID:30387501
- inab (internexin neuronal intermediate filament protein, alpha b): (Adult, immunohistochemistry) PMID:30387501
- mir200a (microRNA 200a): (Larval:Day 5, RNA in situ) PMID:17711588
- kiss1ra (KISS1 receptor a): (Adult, immunohistochemistry) PMID:31471710
- tac1 (tachykinin precursor 1): (Adult, RNA in situ) PMID:33763023

Structure: primary olfactory fiber layer
Portion of tissue which is the most peripheral layer and present only in the rostroventral olfactory bulb. From Neuroanatomy of the Zebrafish Brain.
Identifier: ZFA:0000267
Synonyms: olfactory nerve layer; stratum nervosum bulbi olfactorii
Parent terms: is a anatomical entity; is a portion of tissue; part of olfactory bulb
